Disease: immunodeficiency 56
Species: Homo sapiens
Database: Alliance of Genome Resources disease annotations
Description: A combined T cell and B cell immunodeficiency characterized by B- and T-cell defects including defective class-switched B cells, low IgG, defective antibody response, and defective T-cell responses to certain antigens, and variable dysfunction of NK cells that has material basis in homozygous or compound heterozygous mutation in the IL21R gene on chromosome 16p12.1.
Identifier: DOID:0111982
Synonyms: combined immunodeficiency due to IL21R deficiency; cryptosporidiosis-chronic cholangitis-liver disease syndrome; IL21R immunodeficiency; IL21R-RELATED CONDITION; IMD56; immunodeficiency type 56
Parent terms: is a autosomal recessive disease; is a combined T cell and B cell immunodeficiency
Evidence codes: IAGP association of genotype and phenotype

Associated genes (1):
- IL21R (interleukin 21 receptor): implicated, IAGP
